# GOBP_NUCLEOBASE_CATABOLIC_PROCESS

Organism: Mus musculus
Source: MSigDB 2026.2.Mm, GO biological process

nucleobase catabolic process

Members (8):
- Aldh6a1 (aldehyde dehydrogenase family 6, subfamily A1)
- Dpyd (dihydropyrimidine dehydrogenase)
- Dpys (dihydropyrimidinase)
- Gda (guanine deaminase)
- Uox (urate oxidase)
- Urad (ureidoimidazoline (2-oxo-4-hydroxy-4-carboxy-5) decarboxylase)
- Urah (urate (5-hydroxyiso-) hydrolase)
- Xdh (xanthine dehydrogenase)

Exact source: GO:0046113
